Relations of Homo sapiens FFAR3 in MSigDB transcription factor motif sets, through Pathway Commons

FFAR3 has its expression controlled by ATF3.